GO term: C-5 sterol desaturase activity
Species: Candidozyma auris
Database: Gene Ontology annotations
Description: Catalysis of the reaction: 5,7,24(28)-ergostatrienol + O2 + NADPH = 5,7,22,24(28)-ergostatetraenol + 2 H2O + NADP+.
Identifier: GO:0000248
Synonyms: sterol-C5-desaturase activity
Parent terms: is a sterol desaturase activity
Aspect: molecular function
Evidence codes: IDA direct assay

Genes annotated directly (1):
- ERG3 (C-5 sterol desaturase): enables, IDA PMID:34516249
